Organism: Xenopus tropicalis
Source: Gene Ontology annotations
Aspect: molecular function
Evidence codes: IEA electronic annotation

Genes annotated directly (2):
- slc15a1: enables, IEA
- slc15a2 (solute carrier family 15 member 2): enables, IEA

Further genes annotated to more specific terms (16):
- abcb1 (ATP binding cassette subfamily B member 1)
- abcb10 (ATP binding cassette subfamily B member 10)
- abcb11.2 (ATP binding cassette subfamily B member 11, gene 2)
- abcb5 (ATP binding cassette subfamily B member 5)
- abcb8 (ATP binding cassette subfamily B member 8)
- abcb9 (ATP binding cassette subfamily B member 9)
- abcc1 (ATP binding cassette subfamily C member 1)
- abcc6 (ATP binding cassette subfamily C member 6)
- LOC100485969 (ATP-binding cassette sub-family B member 5)
- LOC100489744
- LOC100494740
- LOC100494753
- LOC116406716 (transporter 2, ATP binding cassette subfamily B member)
- slc15a4 (solute carrier family 15 member 4)
- tap1 (transporter 1, ATP-binding cassette, sub-family B (MDR/TAP))
- tap2 (transporter 2, ATP-binding cassette, sub-family B (MDR/TAP))

GO term: oligopeptide transmembrane transporter activity
Enables the transfer of oligopeptides from one side of a membrane to the other. Oligopeptides are molecules that contain a small number (2 to 20) of amino-acid residues connected by peptide linkages.
Identifier: GO:0035673
Parent terms: is a transmembrane transporter activity
Child terms with annotated genes: ABC-type oligopeptide transporter activity (13); tripeptide transmembrane transporter activity (2); dipeptide transmembrane transporter activity (3)
